# ADS-103274

Organism: Homo sapiens
Source: Probes & Drugs

Targets (5):
- ADRA1A (adrenoceptor alpha 1A): biochemical pActivity 4.57
- HTR2B (5-hydroxytryptamine receptor 2B): biochemical pActivity 5.82
- MCHR1 (melanin concentrating hormone receptor 1): biochemical pActivity 7.57
- ADRA1D (adrenoceptor alpha 1D): biochemical pActivity 4.57
- ADRA1B (adrenoceptor alpha 1B): biochemical pActivity 4.57
